Organism: Danio rerio
Source: Alliance of Genome Resources disease annotations
Evidence codes: IEA electronic annotation

Associated genes (1):
- cfl1 (cofilin 1): marker via orthology, IEA based on CFL1 (Hsa)

Disease: brain compression
A brain disease that is characterized by pressure on the intracranial tissues by an effusion of blood or cerebrospinal fluid, an abscess, a neoplasm, a depressed fracture of the skull, or edema of the brain.
Identifier: DOID:11457
Parent terms: is a Brain Injuries; is a Anatomical Pathological Conditions; is a brain disease
